neural plate anterior/posterior regionalization
Mus musculus, Gene Ontology annotations

The process that regulates the coordinated growth and differentiation that establishes the non-random anterior-posterior spatial arrangement of the neural plate.

Identifier: GO:0021999
Parent terms: is a anterior/posterior pattern specification; is a neural plate regionalization
Child terms with annotated genes: midbrain-hindbrain boundary initiation (1)
Aspect: biological process
Evidence codes: IDA direct assay; IEA electronic annotation; IMP mutant phenotype; ISO sequence orthology

Genes annotated directly (3):
- Celsr2 (cadherin, EGF LAG seven-pass G-type receptor 2): involved in, IDA PMID:12755329
- Nog (noggin): involved in, IEA; ISO
- Tbx18 (T-box18): involved in, IMP PMID:17584735

Further genes annotated to more specific terms (1):
Ssbp3
